leiomyoma
Xenopus laevis, Alliance of Genome Resources disease annotations

A cell type benign neoplasm that is a benign tumor of smooth muscle cells.

Identifier: DOID:127
Synonyms: fibroid; fibroids; Fibroid Tumor; Fibroid Tumors; Fibroid Uterus; Fibromyoma
Parent terms: is a cell type benign neoplasm; is a Muscle Tissue Neoplasms
Child terms with annotated genes: uterine fibroid (20); leiomyomatosis (2)
Evidence codes: IEA electronic annotation

Associated genes (53):
- ar.L (androgen receptor L homeolog): implicated via orthology, IEA based on AR (Hsa)
- bcl2.L (B-cell CLL/lymphoma 2 L homeolog): marker via orthology, IEA based on BCL2 (Hsa)
- bcl2.S (B-cell CLL/lymphoma 2 S homeolog): marker via orthology, IEA based on BCL2 (Hsa)
- cav1.L (caveolin 1 L homeolog): marker via orthology, IEA based on CAV1 (Hsa)
- cav1.S (caveolin 1 S homeolog): marker via orthology, IEA based on CAV1 (Hsa)
- ccng1.L (cyclin G1 L homeolog): marker via orthology, IEA based on CCNG1 (Hsa)
- ccng1.S (cyclin G1 S homeolog): marker via orthology, IEA based on CCNG1 (Hsa)
- comt.2.S (catechol-O-methyltransferase gene 2 S homeolog): implicated via orthology, IEA based on COMT (Hsa) | marker via orthology, IEA based on COMT (Hsa)
- comt.L (catechol-O-methyltransferase L homeolog): implicated via orthology, IEA based on COMT (Hsa) | marker via orthology, IEA based on COMT (Hsa)
- comt.S (catechol-O-methyltransferase S homeolog): implicated via orthology, IEA based on COMT (Hsa) | marker via orthology, IEA based on COMT (Hsa)
- csnk2b.L (casein kinase 2 beta L homeolog): marker via orthology, IEA based on CSNK2B (Hsa)
- csnk2b.S (casein kinase 2 beta S homeolog): marker via orthology, IEA based on CSNK2B (Hsa)
- faslg.L (Fas ligand L homeolog): marker via orthology, IEA based on FASLG (Hsa)
- faslg.S (Fas ligand S homeolog): marker via orthology, IEA based on FASLG (Hsa)
- fgf1.L (fibroblast growth factor 1 L homeolog): marker via orthology, IEA based on FGF1 (Hsa)
- fgf1.S (fibroblast growth factor 1 S homeolog): marker via orthology, IEA based on FGF1 (Hsa)
- fgf2.L (fibroblast growth factor 2 L homeolog): marker via orthology, IEA based on FGF2 (Hsa)
- fgf2.S (fibroblast growth factor 2 S homeolog): marker via orthology, IEA based on FGF2 (Hsa)
- fgf7.L (fibroblast growth factor 7 L homeolog): marker via orthology, IEA based on FGF7 (Hsa)
- fgf7.S (fibroblast growth factor 7 S homeolog): marker via orthology, IEA based on FGF7 (Hsa)
- fzd2.L (frizzled class receptor 2 L homeolog): marker via orthology, IEA based on FZD2 (Hsa)
- fzd2.S (frizzled class receptor 2 S homeolog): marker via orthology, IEA based on FZD2 (Hsa)
- hmga2.L (high mobility group AT-hook 2 L homeolog): implicated via orthology, IEA based on HMGA2 (Hsa)
- hmga2.S (high mobility group AT-hook 2 S homeolog): implicated via orthology, IEA based on HMGA2 (Hsa)
- hnrnpm.L (heterogeneous nuclear ribonucleoprotein M L homeolog): marker via orthology, IEA based on HNRNPM (Hsa)
- kif5c.L (kinesin family member 5C L homeolog): marker via orthology, IEA based on KIF5C (Hsa)
- kif5c.S (kinesin family member 5C S homeolog): marker via orthology, IEA based on KIF5C (Hsa)
- lnpep.L (leucyl/cystinyl aminopeptidase L homeolog): marker via orthology, IEA based on LNPEP (Hsa)
- lnpep.S (leucyl/cystinyl aminopeptidase S homeolog): marker via orthology, IEA based on LNPEP (Hsa)
- mmp2.S (matrix metallopeptidase 2 S homeolog): marker via orthology, IEA based on MMP2 (Hsa)
- nos3.L (nitric oxide synthase 3 L homeolog): marker via orthology, IEA based on NOS3 (Hsa)
- pcna.L (proliferating cell nuclear antigen L homeolog): marker via orthology, IEA based on PCNA (Hsa)
- pcna.S (proliferating cell nuclear antigen S homeolog): marker via orthology, IEA based on PCNA (Hsa)
- pdgfa.L (platelet derived growth factor subunit A L homeolog): marker via orthology, IEA based on PDGFA (Hsa)
- pdgfa.S (platelet derived growth factor subunit A S homeolog): marker via orthology, IEA based on PDGFA (Hsa)
- pdgfb.L (platelet derived growth factor subunit B L homeolog): marker via orthology, IEA based on PDGFB (Hsa)
- pdgfb.S (platelet derived growth factor subunit B S homeolog): marker via orthology, IEA based on PDGFB (Hsa)
- pgr.L (progesterone receptor L homeolog): implicated via orthology, IEA based on PGR (Hsa)
- pgr.S (progesterone receptor S homeolog): implicated via orthology, IEA based on PGR (Hsa)
- pten.L (phosphatase and tensin homolog L homeolog): marker via orthology, IEA based on PTEN (Hsa)
- pten.S (phosphatase and tensin homolog S homeolog): marker via orthology, IEA based on PTEN (Hsa)
- ptger3.L (prostaglandin E receptor 3 L homeolog): marker via orthology, IEA based on PTGER3 (Hsa)
- ptger3.S (prostaglandin E receptor 3 S homeolog): marker via orthology, IEA based on PTGER3 (Hsa)
- ptk2.L (protein tyrosine kinase 2 L homeolog): implicated via orthology, IEA based on PTK2 (Hsa)
- ptk2.S (protein tyrosine kinase 2 S homeolog): implicated via orthology, IEA based on PTK2 (Hsa)
- sfrp1.L (secreted frizzled-related protein 1 L homeolog): marker via orthology, IEA based on SFRP1 (Hsa)
- sfrp1.S (secreted frizzled-related protein 1 S homeolog): marker via orthology, IEA based on SFRP1 (Hsa)
- tsc2.L (TSC complex subunit 2 L homeolog): marker via orthology, IEA based on TSC2 (Hsa)
- tsc2.S (TSC complex subunit 2 S homeolog): marker via orthology, IEA based on TSC2 (Hsa)
- wnt5b.L (Wnt family member 5B L homeolog): marker via orthology, IEA based on WNT5B (Hsa)
- wnt5b.S (Wnt family member 5B S homeolog): marker via orthology, IEA based on WNT5B (Hsa)
- xrcc1.L (X-ray repair complementing defective repair in Chinese hamster cells 1 L homeolog): implicated via orthology, IEA based on XRCC1 (Hsa)
- xrcc1.S (X-ray repair complementing defective repair in Chinese hamster cells 1 S homeolog): implicated via orthology, IEA based on XRCC1 (Hsa)

Further genes annotated to more specific terms (22):
col4a2.L irs1.L nuak1.S col4a1.S nuak1.L ntm.S tnrc6b.S col4a1.L cd44.L ada.S col6a3.L cd44.S ada.2.S dapk1.L col4a2.S irs1.S tnrc6b.L ada.L col6a3.S bet1l.S dapk1.S ntm.L
